Organism: Mus musculus
Source: miEAA, GO Annotations indirect mature

microRNAs (8):
mmu-miR-101b-3p mmu-miR-144-3p mmu-miR-875-5p mmu-miR-291b-3p mmu-miR-669f-3p mmu-miR-350-3p mmu-miR-451a mmu-miR-340-5p

microRNA set: response to camptothecin (GO:1901563)
